Disease: Mitochondrial Respiratory Chain Deficiencies
Species: Homo sapiens
Database: DisGeNET, all sources
UMLS: C0949857
Class: Disease or Syndrome

Score 0.3 or more (9):
- MPV17 (mitochondrial inner membrane protein MPV17)
- NOS2 (nitric oxide synthase 2)
- POLG (DNA polymerase gamma, catalytic subunit)
- SCO1 (synthesis of cytochrome C oxidase 1)
- SOD2 (superoxide dismutase 2)
- NOL3 (nucleolar protein 3)
- FOXRED1 (FAD dependent oxidoreductase domain containing 1)
- NUBPL (NUBP iron-sulfur cluster assembly factor, mitochondrial)
- MGME1 (mitochondrial genome maintenance exonuclease 1)

Score below 0.1, mostly text-mined (40):
- FLAD1 (flavin adenine dinucleotide synthetase 1)
- DGUOK (deoxyguanosine kinase)
- TRMU (tRNA mitochondrial 2-thiouridylase)
- ATP5F1A (ATP synthase F1 subunit alpha)
- CDKN1A (cyclin dependent kinase inhibitor 1A)
- MAP3K8 (mitogen-activated protein kinase kinase kinase 8)
- SARDH (sarcosine dehydrogenase)
- ECHS1 (enoyl-CoA hydratase, short chain 1)
- FXN (frataxin)
- GFER (growth factor, augmenter of liver regeneration)
- GH1 (growth hormone 1)
- HSPD1 (heat shock protein family D (Hsp60) member 1)
- MT-TS2 (mitochondrially encoded tRNA serine 2 (AGU/C))
- MMUT (methylmalonyl-CoA mutase)
- ROS1 (ROS proto-oncogene 1, receptor tyrosine kinase)
- SDHB (succinate dehydrogenase complex iron sulfur subunit B)
- SORD (sorbitol dehydrogenase)
- SPG7 (SPG7 matrix AAA peptidase subunit, paraplegin)
- SULT1E1 (sulfotransferase family 1E member 1)
- GDF15 (growth differentiation factor 15)
- MFN2 (mitofusin 2)
- FARS2 (phenylalanyl-tRNA synthetase 2, mitochondrial)
- SDS (serine dehydratase)
- MRPL3 (mitochondrial ribosomal protein L3)
- PPRC1 (PPARG related coactivator 1)
- MTO1 (mitochondrial tRNA translation optimization 1)
- FBXL4 (F-box and leucine rich repeat protein 4)
- FGF21 (fibroblast growth factor 21)
- HSPA14 (heat shock protein family A (Hsp70) member 14)
- PLCE1 (phospholipase C epsilon 1)
- TACO1 (translational activator of cytochrome c oxidase I)
- TTC19 (tetratricopeptide repeat domain 19)
- TRMT10C (tRNA methyltransferase 10C, mitochondrial RNase P subunit)
- DARS2 (aspartyl-tRNA synthetase 2, mitochondrial)
- RARS2 (arginyl-tRNA synthetase 2, mitochondrial)
- AARS2 (alanyl-tRNA synthetase 2, mitochondrial)
- TRMT5 (tRNA methyltransferase 5)
- ELAC2 (elaC ribonuclease Z 2)
- PNPT1 (polyribonucleotide nucleotidyltransferase 1)
- MTFMT (mitochondrial methionyl-tRNA formyltransferase)
